microRNA set: Calcium signaling pathway
Species: Gallus gallus
Database: miEAA, KEGG mature

microRNAs (3):
gga-miR-199-5p, gga-miR-2131-5p, gga-miR-23b-5p
